Organism: Homo sapiens
Source: Orphanet rare diseases and associated genes

Associated genes (1):
- COL2A1 (collagen type II alpha 1 chain): disease-causing germline mutation(s), PMID:15671297

Disease: Isolated ocular Stickler syndrome
A rare, hereditary, non-syndromic form of vitreoretinopathy characterized by retinal tears due to abnormal vitreous, and commonly present refractive errors. No other signs or symptoms of Stickler syndrome is present.
Identifier: ORPHA:209867
Parent terms: is a Rare isolated progressive vitreoretinopathy
